hormone-mediated apoptotic signaling pathway
Rattus norvegicus, Gene Ontology annotations

The series of molecular signals mediated by the detection of a hormone, and which triggers the apoptotic signaling pathway in a cell. The pathway starts with reception of a hormone signal, and ends when the execution phase of apoptosis is triggered.

Identifier: GO:0008628
Parent terms: is a hormone-mediated signaling pathway; is a apoptotic signaling pathway
Aspect: biological process
Evidence codes: IDA direct assay; ISO sequence orthology

Genes annotated directly (3):
- Crh (corticotropin releasing hormone): involved in, IDA PMID:11790788
- Esr2 (estrogen receptor 2): acts upstream of or within, ISO
- Mettl21c (methyltransferase 21C, AARS1 lysine): acts upstream of or within, ISO
